Organism: Mus musculus (genes given as human orthologs)
Source: Harmonizome dataset MPO Gene-Phenotype Associations
Set type: phenotype
Association: gene-phenotype associations from phenotyping studies of knockout mice
Measurement: association by various assays depending on phenotype

Genes (16):
BUB1B, ADAR, MEIS1, JAK2, CEBPA, RAD50, RUNX2, PBX1, ATF4, MYB, HIP1, MYC, FANCC, TAL1, SPI1, KAT6A

Set: absent bone marrow cell
lack of cells that make up the core cavities of bones (Mammalian Phenotype Ontology, MP_0000175)
Link: http://www.informatics.jax.org/searches/Phat.cgi?id=MP:0000175
